Organism: Homo sapiens
Source: miEAA, NPInter mature

microRNAs (24):
- hsa-miR-101-3p
- hsa-miR-10b-3p
- hsa-miR-1297
- hsa-miR-142-3p
- hsa-miR-147b-3p
- hsa-miR-152-3p
- hsa-miR-1914-3p
- hsa-miR-1976
- hsa-miR-198
- hsa-miR-199a-5p
- hsa-miR-199b-5p
- hsa-miR-26a-2-3p
- hsa-miR-26b-3p
- hsa-miR-300
- hsa-miR-30c-1-3p
- hsa-miR-30c-2-3p
- hsa-miR-330-3p
- hsa-miR-381-3p
- hsa-miR-382-5p
- hsa-miR-4281
- hsa-miR-520d-5p
- hsa-miR-520f-3p
- hsa-miR-548q
- hsa-miR-579-3p

microRNA set: COX6A1
